Organism: Homo sapiens
Source: Harmonizome dataset DisGeNET Gene-Disease Associations
Set type: disease
Association: gene-disease associations curated from genetic association studies
Measurement: genetic association by data aggregation from genome-wide association and other genetic association studies

Genes (8):
- BCL2 (BCL2 apoptosis regulator)
- BCL6 (BCL6 transcription repressor)
- BRAF (B-Raf proto-oncogene, serine/threonine kinase)
- COL7A1 (collagen type VII alpha 1 chain)
- GLMN (glomulin)
- HLA-DRB1 (major histocompatibility complex, class II, DR beta 1)
- IGH (immunoglobulin heavy locus)
- KIF1B (kinesin family member 1B)

Gene set: Skin Nodule
Morphologically similar to a papule, but greater than either 10mm in both width and depth, and most frequently centered in the dermis or subcutaneous fat. (Human Phenotype Ontology, HP_0200036)
Link: https://www.disgenet.org/browser/0/1/0/C0037287
